Organism: Homo sapiens
Source: Harmonizome dataset GO Biological Process Annotations 2025
Set type: biological process
Association: gene-biological process associations from curated gene annotations
Measurement: association by literature curation

Genes (47):
PEX2 CD300A CDC73 CDK6 PDGFRA SKI S100A9 COMMD3-BMI1 PARP10 MYC SPHK1 NLRC3 MINDY4 TP53 MED25 E2F1 AGXT FTH1 PDGFC MORC3 PDGFB CTNNB1 DHX9 LIG4 NF1
SFRP1 CD74 CDK4 B4GALT7 FBLN1 DDR2 EREG HTN3 WNT5A IGF1 TRIM32 DAB2IP GAS6 FN1 PLA2G1B WNT2 PDGFA EMD WNT1 S100A6 CDPF1 GSTP1

Gene list: regulation of fibroblast proliferation
Any process that modulates the frequency, rate or extent of multiplication or reproduction of fibroblast cells. (Gene Ontology, GO_0048145)
Link: http://amigo.geneontology.org/amigo/term/GO:0048145
